GO term: positive regulation of protein kinase activity
Species: Drosophila melanogaster
Database: Gene Ontology annotations
Description: Any process that activates or increases the frequency, rate or extent of protein kinase activity.
Identifier: GO:0045860
Synonyms: up regulation of protein kinase activity; up-regulation of protein kinase activity; upregulation of protein kinase activity
Parent terms: is a positive regulation of protein phosphorylation; is a positive regulation of kinase activity; is a regulation of protein kinase activity
Child terms with annotated genes: activation of protein kinase activity (1); positive regulation of protein serine/threonine kinase activity (5)
Aspect: biological process
Evidence codes: IMP mutant phenotype

Genes annotated directly (2):
- Cdc42 (Cell division cycle 42): involved in, IMP PMID:12490550
- fry (furry): involved in, IMP PMID:15479641

Further genes annotated to more specific terms (5):
- Rho1 (Rho1)
- bora (aurora borealis)
- Schip1 (Schwannomin interacting protein 1)
- Rac1 (Rac1)
- Cka (Connector of kinase to AP-1)
